Organism: Homo sapiens
Source: Harmonizome dataset DISEASES Text-mining Gene-Disease Association Evidence Scores
Set type: disease
Association: gene-disease associations from automated text-mining of biomedical literature
Measurement: association by text-mining

Genes (23):
- RDH5 (retinol dehydrogenase 5)
- SDR9C7 (short chain dehydrogenase/reductase family 9C member 7)
- RLBP1 (retinaldehyde binding protein 1)
- RDH12 (retinol dehydrogenase 12)
- RHD (Rh blood group D antigen)
- RDH10 (retinol dehydrogenase 10)
- GRK1 (G protein-coupled receptor kinase 1)
- RHO (rhodopsin)
- CACNA1F (calcium voltage-gated channel subunit alpha1 F)
- PLA2G5 (phospholipase A2 group V)
- LRAT (lecithin retinol acyltransferase)
- GNAT1 (G protein subunit alpha transducin 1)
- RDH8 (retinol dehydrogenase 8)
- RPE65 (retinoid isomerohydrolase RPE65)
- ABCA4 (ATP binding cassette subfamily A member 4)
- NYX (nyctalopin)
- RS1 (retinoschisin 1)
- PDE6B (phosphodiesterase 6B)
- ATXN7 (ataxin 7)
- RDH11 (retinol dehydrogenase 11)
- BBS2 (Bardet-Biedl syndrome 2)
- RBP3 (retinol binding protein 3)
- SAG (S-antigen visual arrestin)

Gene list: fundus albipunctatus
A fundus dystrophy that is characterized by discrete uniform white dots over the entire fundus with greatest density in the midperiphery and no macular involvement. (Human Disease Ontology, DOID_11105)
